negative regulation of sebum secreting cell proliferation (GO:1904003)
Homo sapiens, miEAA, GO Annotations indirect mature

microRNAs (206):
hsa-miR-3185, hsa-miR-1183, hsa-miR-135b-5p, hsa-miR-548f-5p, hsa-miR-4644, hsa-miR-548aw, hsa-miR-3173-3p, hsa-miR-892b, hsa-miR-185-5p, hsa-miR-200a-3p, hsa-miR-6870-5p, hsa-miR-3074-5p, hsa-miR-92b-3p, hsa-miR-603, hsa-miR-20a-5p, hsa-miR-140-5p, hsa-miR-302d-5p, hsa-miR-2054, hsa-miR-6784-3p, hsa-miR-6794-5p, hsa-miR-6731-5p, hsa-miR-6720-5p, hsa-miR-6849-3p, hsa-miR-7977, hsa-miR-544b,
hsa-miR-519d-3p, hsa-miR-3620-3p, hsa-miR-196a-5p, hsa-miR-6077, hsa-miR-6770-5p, hsa-miR-17-5p, hsa-miR-6127, hsa-miR-3150b-3p, hsa-miR-5701, hsa-miR-200b-3p, hsa-miR-6511a-3p, hsa-miR-3609, hsa-miR-4434, hsa-miR-196b-5p, hsa-miR-4772-3p, hsa-miR-4726-3p, hsa-miR-8063, hsa-miR-4325, hsa-miR-24-3p, hsa-miR-526b-3p, hsa-miR-520d-3p, hsa-miR-6076, hsa-miR-6771-5p, hsa-miR-429, hsa-miR-98-5p,
hsa-miR-25-3p, hsa-miR-6133, hsa-miR-1200, hsa-miR-106b-5p, hsa-miR-520e-3p, hsa-miR-6873-5p, hsa-miR-6829-3p, hsa-miR-1249-5p, hsa-miR-6130, hsa-miR-2115-3p, hsa-miR-4698, hsa-miR-7-5p, hsa-miR-4684-3p, hsa-miR-4772-5p, hsa-miR-548aj-5p, hsa-miR-3180-5p, hsa-miR-1304-3p, hsa-miR-203a-3p, hsa-miR-6746-5p, hsa-miR-4323, hsa-miR-6741-3p, hsa-miR-1915-3p, hsa-miR-4284, hsa-miR-548ah-5p, hsa-miR-4520-2-3p,
hsa-miR-6757-3p, hsa-miR-7156-5p, hsa-miR-520a-3p, hsa-miR-4530, hsa-miR-4520-3p, hsa-miR-5698, hsa-miR-181c-5p, hsa-miR-106a-5p, hsa-miR-4796-3p, hsa-miR-4720-3p, hsa-miR-6865-3p, hsa-miR-744-3p, hsa-miR-302b-3p, hsa-miR-5001-3p, hsa-miR-7703, hsa-miR-6840-3p, hsa-miR-6862-3p, hsa-miR-199a-5p, hsa-miR-6511b-3p, hsa-miR-1-3p, hsa-miR-7111-5p, hsa-miR-664a-5p, hsa-miR-526b-5p, hsa-miR-106a-3p, hsa-miR-8485,
hsa-miR-375-3p, hsa-miR-1253, hsa-miR-8085, hsa-miR-891a-3p, hsa-miR-363-3p, hsa-miR-4728-5p, hsa-miR-548g-5p, hsa-miR-383-5p, hsa-miR-302e, hsa-miR-942-3p, hsa-miR-519a-3p, hsa-miR-548ax, hsa-miR-6512-3p, hsa-miR-568, hsa-miR-4756-5p, hsa-miR-3189-5p, hsa-miR-4529-3p, hsa-miR-199b-5p, hsa-miR-5693, hsa-miR-4516, hsa-miR-6891-5p, hsa-miR-425-3p, hsa-miR-4273, hsa-miR-367-3p, hsa-miR-1229-3p,
hsa-miR-4794, hsa-miR-302b-5p, hsa-miR-1307-3p, hsa-miR-4306, hsa-miR-302c-3p, hsa-miR-891b, hsa-miR-1295b-5p, hsa-miR-4800-3p, hsa-miR-564, hsa-miR-891a-5p, hsa-miR-7850-5p, hsa-miR-4739, hsa-miR-378a-5p, hsa-miR-373-3p, hsa-miR-200c-3p, hsa-miR-6883-5p, hsa-miR-372-3p, hsa-miR-6764-5p, hsa-miR-93-5p, hsa-miR-331-5p, hsa-miR-4510, hsa-miR-519b-3p, hsa-miR-4638-5p, hsa-miR-154-5p, hsa-miR-3927-3p,
hsa-miR-4716-3p, hsa-miR-1825, hsa-miR-149-3p, hsa-miR-6509-5p, hsa-miR-6739-3p, hsa-miR-6856-5p, hsa-miR-338-3p, hsa-miR-889-5p, hsa-miR-124-3p, hsa-miR-943, hsa-miR-7152-5p, hsa-miR-6761-5p, hsa-miR-520b-3p, hsa-miR-6785-5p, hsa-miR-4784, hsa-miR-4802-3p, hsa-miR-1321, hsa-miR-6791-3p, hsa-miR-4723-5p, hsa-miR-1912-3p, hsa-miR-6129, hsa-miR-1468-3p, hsa-miR-32-5p, hsa-miR-519c-3p, hsa-miR-5589-3p,
hsa-miR-4699-5p, hsa-miR-548ao-5p, hsa-miR-6758-5p, hsa-miR-520c-3p, hsa-miR-6836-3p, hsa-miR-6760-5p, hsa-miR-6778-3p, hsa-miR-135a-5p, hsa-miR-548x-5p, hsa-miR-4531, hsa-miR-4324, hsa-miR-20b-5p, hsa-miR-6797-5p, hsa-miR-181b-5p, hsa-miR-5703, hsa-miR-944, hsa-miR-92a-3p, hsa-miR-128-3p, hsa-miR-383-3p, hsa-miR-765, hsa-miR-181a-5p, hsa-let-7b-5p, hsa-miR-3175, hsa-miR-302a-3p, hsa-miR-183-5p,
hsa-miR-6831-5p, hsa-miR-4293, hsa-miR-6797-3p, hsa-miR-6890-3p, hsa-miR-302d-3p, hsa-miR-141-3p
